GO term: cartilage development involved in endochondral bone morphogenesis
Species: Mus musculus
Database: Gene Ontology annotations
Description: The process whose specific outcome is the progression of the cartilage that will provide a scaffold for mineralization of endochondral bones.
Identifier: GO:0060351
Parent terms: is a cartilage development; part of endochondral bone morphogenesis
Child terms with annotated genes: chondrocyte differentiation involved in endochondral bone morphogenesis (17); growth plate cartilage development (26)
Aspect: biological process
Evidence codes: IEA electronic annotation; IGI genetic interaction; IMP mutant phenotype; ISO sequence orthology

Genes annotated directly (10):
- Cbs (cystathionine beta-synthase): acts upstream of or within, IMP (results in development of long bone) PMID:15622513
- Col1a1 (collagen, type I, alpha 1): acts upstream of or within, IMP (results in development of rib) PMID:18248096; IMP (results in development of pelvic girdle skeleton) PMID:18248096; IMP (results in development of long bone) PMID:18248096
- Col2a1 (collagen, type II, alpha 1): acts upstream of or within, IMP (results in development of endochondral bone) PMID:11680679; IMP (results in development of endochondral bone) PMID:8989518; IMP (results in development of hypertrophic cartilage zone) PMID:9022054
- Ext1 (exostosin glycosyltransferase 1): acts upstream of or within, IMP (part of bone development; part of endochondral bone morphogenesis) PMID:21185280; IMP (part of endochondral ossification; part of bone trabecula morphogenesis) PMID:23958822
- Hoxa11 (homeobox A11): acts upstream of or within, IGI with Hoxd11 (results in development of radius) PMID:14668414; IGI with Hoxd11 (results in development of ulna) PMID:14668414
- Hoxd11 (homeobox D11): acts upstream of or within, IGI with Hoxa11 (results in development of radius) PMID:14668414; IGI with Hoxa11 (results in development of ulna) PMID:14668414
- Hspg2 (perlecan (heparan sulfate proteoglycan 2)): acts upstream of or within, IMP (results in development of embryo) PMID:10545953; IMP (results in development of endochondral bone) PMID:10545953
- Shox2 (SHOX homeobox 2): acts upstream of or within, IMP (results in development of humerus cartilage condensation) PMID:16537395; IMP (results in development of femur cartilage condensation) PMID:16537395
- Sik3 (SIK family kinase 3): acts upstream of or within, IMP PMID:22318228
- Trpv4 (transient receptor potential cation channel, subfamily V, member 4): involved in, IEA; ISO

Further genes annotated to more specific terms (31):
- Atf2 (activating transcription factor 2)
- Axin2 (axin 2)
- Cer1 (cerberus 1, DAN family BMP antagonist)
- Col27a1 (collagen, type XXVII, alpha 1)
- Col9a1 (collagen, type IX, alpha 1)
- Comp (cartilage oligomeric matrix protein)
- Cst5 (cystatin D)
- Ctdspl2 (CTD small phosphatase like 2)
- Fosl2 (fos-like antigen 2)
- Gusb (glucuronidase, beta)
- Ift80 (intraflagellar transport 80)
- Ihh (Indian hedgehog)
- Matn1 (matrilin 1, cartilage matrix protein)
- Mmp13 (matrix metallopeptidase 13)
- Nppc (natriuretic peptide type C)
- Npr2 (natriuretic peptide receptor 2)
- Poc1a (POC1 centriolar protein A)
- Rara (retinoic acid receptor, alpha)
- Rarb (retinoic acid receptor, beta)
- Rarg (retinoic acid receptor, gamma)
- Scube2 (signal peptide, CUB domain, EGF-like 2)
- Serpinh1 (serine (or cysteine) peptidase inhibitor, clade H, member 1)
- Smpd3 (sphingomyelin phosphodiesterase 3, neutral)
- Sox9 (SRY (sex determining region Y)-box 9)
- Stc1 (stanniocalcin 1)
- Tgfbr2 (transforming growth factor, beta receptor II)
- Thbs1 (thrombospondin 1)
- Thbs3 (thrombospondin 3)
- Tlr4 (toll-like receptor 4)
- Trip11 (thyroid hormone receptor interactor 11)
- Zmpste24 (zinc metallopeptidase, STE24)
